bladder diverticulum
Homo sapiens, Harmonizome dataset HPO Gene-Disease Associations

OMIM mapping confirmed by DO. [SN]. (Human Disease Ontology, DOID_11353)

Link: http://compbio.charite.de/hpoweb/showterm?id=HP:0000015
Set type: phenotype
Association: gene-phenotype associations by mapping disease genes to disease phenotypes
Measurement: association by data aggregation

Genes (19):
- COL1A1 (collagen type I alpha 1 chain)
- EFEMP2 (EGF-like fibulin extracellular matrix protein 2)
- RFC2 (replication factor C subunit 2)
- LIMK1 (LIM domain kinase 1)
- LTBP4 (latent transforming growth factor beta binding protein 4)
- COL5A2 (collagen type V alpha 2 chain)
- PLOD1 (procollagen-lysine,2-oxoglutarate 5-dioxygenase 1)
- ATP7A (ATPase copper transporting alpha)
- FKBP14 (FKBP prolyl isomerase 14)
- CLIP2 (CAP-Gly domain containing linker protein 2)
- FBLN5 (fibulin 5)
- COL3A1 (collagen type III alpha 1 chain)
- ELN (elastin)
- TBL2 (transducin beta like 2)
- TP63 (tumor protein p63)
- COL5A1 (collagen type V alpha 1 chain)
- GTF2I (general transcription factor IIi)
- BAZ1B (bromodomain adjacent to zinc finger domain 1B)
- GTF2IRD1 (GTF2I repeat domain containing 1)
